Organism: Homo sapiens
Source: ChEA3, GTEx co-expression library
Content: the 300 genes whose expression follows the factor's most closely across GTEx samples

Co-expressed genes (300):
CKMT1A, MTA3, DNAJC5, CLSTN1, ANO8, PIK3R2, KIFC2, BRI3BP, PPFIA3, B3GNT4, PGAP4, FNDC10, HMGCR, RNF187, MGAT3, PAK6, MAP3K9, FBXO41, ATP2B3, CEP170B, PRXL2B, LYNX1, B4GALT6, TNPO2, CDK5R1,
PRPF19, SYNGR1, SRGAP3, GPRIN1, SAMD10, ELF2, RTN4R, SCAMP5, LPCAT4, GOLGA7B, ATXN7L3B, SYT3, DNM1, ATP6V1A, FAM171A2, MAPK8IP2, BSN, RHBDL1, STX1B, SEPTIN3, TPD52, OTUB1, AGAP3, KCNA2, SPTAN1,
SNCB, GDAP1L1, ZNF681, UNC5A, SGPP2, BNIP2, MANEAL, VPS26B, PRXL2C, CDS1, KNDC1, NOS1AP, MIR600HG, EPB41L1, PGBD5, SELENOI, PDPK1, KIAA1549L, OPCML, SYN1, PACSIN1, TMEM59L, NRXN1, CELF4, DAGLA,
CCSAP, WIPF2, HTT, FOXRED2, GRAMD1B, GABBR2, ARHGDIG, RALYL, PAK5, CDH22, LATS2, CCDC85C, IQSEC3, TMEM132A, SH3GLB2, PPIA, SLC12A5, PDZD4, EML2, CLCN3, B4GALNT4, RBMS1, ARHGEF4, CIT, SAMD12,
KCNQ2, PRKCZ, NDRG4, KCTD1, SLC17A7, PAFAH1B3, ACTL6B, CDH10, PEX26, MAP7D3, RNF208, CEND1, SH3GLB1, SV2A, SNAP91, PDXP, SLC25A22, KCNK1, TTC9B, GRIN1, KIAA0513, ADD2, SMIM10L2A, PRRT1, CELSR2,
SVOP, HTR5A, FAM234B, SV2B, APBA2, DLGAP1, KIF3C, HNRNPUL2, ASIC2, TMEM151B, SYP, HPCAL4, SLC6A17, IGSF8, TTBK1, LZTS3, KIF1A, IGSF21, PSD3, GINM1, FBXO44, B4GALNT1, SULT4A1, SYT13, VAMP2,
PITPNA, BRSK1, TOLLIP, GNG3, PANK3, MINK1, PHYHIP, RIMS2, GATD1, CACNG7, RIMKLA, BTBD2, ASTN1, CACNG2, SH3GL2, RASGRF1, ATP6V1G2, RASAL1, GPR162, SHANK1, PPP2R1A, SPTBN4, RAB3A, MAP7D2, BTBD3,
FAIM2, AMER3, APC2, BEGAIN, STXBP1, LHFPL4, FHIP2A, DLG2, RUNDC3B, EIF4E1B, LRFN2, NYAP1, NPM2, STOX2, RUSC1, FNDC3B, TCF7L1, ACOT9, CASKIN1, MYO5A, CADM3, HCN3, SPTBN2, SEPTIN5, FSTL4,
KCNJ9, ANO6, ADGRL1, AGAP2, HCN1, LIMS1, ADCY1, ATP2B2, TMEM35B, RTN1, TUBB2A, TTC19, CPLX2, CACNA1B, CSTPP1, SCN2B, KIF21A, BRINP1, CALM1, RAB15, PPIP5K1, PABPC1L2A, DEDD, GRIA4, ABCG4,
SLC6A7, DISP2, PTPRR, PITHD1, GABRB2, ACOT7, ATP13A2, TRIM46, TTLL12, RIMS1, MAGEE2, FRRS1L, SLITRK5, GDI1, GPI, MIR124-2HG, CAMK2N2, YWHAZ, ST8SIA5, GABRA1, ARHGAP32, CC2D1A, SLC8A2, SYNGR3, CHRNB2,
NAPB, C14orf132, GSTA4, APBA1, AP1B1, DENND6B, CA11, RIMS3, CAMK1D, STMN3, CALHM1, RNF43, NTM, KRT222, RPH3A, RGS7, MFSD6, DOLPP1, DBNDD1, DEAF1, VSNL1, CA10, STK3, ATCAY, CALHM2,
NAP1L2, JPH3, FUT9, JPH4, SLC4A10, MAP3K3, MAPT, CCDC184, PABPC1L2B, FAM241B, CLIP3, TAGLN3, REEP2, GABRG2, OLFM3, RBM7, ZNF438, PRR36, UBE2K, AP3B2, CELF5, DLG4, RUNDC3A, NHLH2, FSD1

Transcription factor: SREBF2 (sterol regulatory element binding transcription factor 2)
